# histone H4 deacetylation (GO:0070933)

Organism: Mus musculus
Source: miEAA, GO Annotations indirect mature

microRNAs (10):
mmu-miR-133a-3p mmu-miR-10a-5p mmu-miR-29b-3p mmu-miR-29c-3p mmu-miR-29a-3p mmu-miR-22-3p mmu-miR-155-5p mmu-miR-140-5p mmu-miR-1a-3p mmu-miR-206-3p
